InterPro Predicted Protein Domain Annotations
Organism: Homo sapiens
Source: Harmonizome
Protein domains predicted for gene products based on sequence similarity to known domain signatures

RNA (C5-cytosine) methyltransferase: NOP2, NSUN2, NSUN3, NSUN4, NSUN5, NSUN6
FAST kinase-like protein, subdomain 2: FASTK, FASTKD1, FASTKD2, FASTKD3, FASTKD5, FASTKD4
Ribosomal protein L7/L12, oligomerisation: MRPL12
5-formyltetrahydrofolate cyclo-ligase: MTHFS, MTHFSD
Proline-tRNA ligase, class II, C-terminal: EPRS1
Rapamycin-insensitive companion of mTOR, phosphorylation-site: RICTOR
DNA/RNA non-specific endonuclease: ENDOD1, ENDOG, ENPP1, ENPP2, ENPP3, EXOG
Arginine/Asparagine/Proline hydroxylase: ASPH, ASPHD1, ASPHD2
Receptor-transporting protein 1: RTP1
Neural chondroitin sulphate proteoglycan cytoplasmic: CSPG5
Ribosomal protein S15P: RPS13
ISWI, HAND domain: SMARCA1, SMARCA5
NADH dehydrogenase 1, beta subcomplex, subunit 6: NDUFB6
Potassium channel, voltage-dependent, beta subunit, KCNE: KCNE1, KCNE2, KCNE3, KCNE4
Mediator complex, subunit Med13: MED13, MED13L
Protein of unknown function DUF2053, membrane: TMEM147
Putative Bcl-2 like protein of testis: C20orf144
CCR4-Not complex component, Not N-terminal domain: CNOT3
Multidrug resistance-associated protein 6: ABCC6
Transcription factor TFIIE beta subunit, DNA-binding domain: GTF2E2
MENTAL domain: STARD3, STARD3NL
Tricarboxylate/iron carrier: SFXN1, SFXN2, SFXN3, SFXN4, SFXN5
Vacuolar (H+)-ATPase G subunit: ATP6V1G1, ATP6V1G2, ATP6V1G3
Tyrosine 3-monooxygenase-like: PAH, TH, TPH1, TPH2
Lipoyltransferase/lipoate-protein ligase: LIPT1
Prefoldin subunit 3: VBP1
Sodium/potassium-transporting ATPase subunit beta: ATP1B1, ATP1B2, ATP1B3, ATP1B4, ATP4B
Glycosyltransferase family 18: CCDC126, MGAT5, MGAT5B
Telomerase ribonucleoprotein complex - RNA-binding domain: TERT
Intein splice site: IHH, SHH
